regulation of CD4-positive, alpha-beta T cell activation
Bos taurus, Gene Ontology annotations

Any process that modulates the frequency, rate or extent of CD4-positive, alpha-beta T cell activation.

Identifier: GO:2000514
Parent terms: is a regulation of alpha-beta T cell activation
Regulates: regulates CD4-positive, alpha-beta T cell activation
Child terms with annotated genes: regulation of CD4-positive, alpha-beta T cell differentiation (24); negative regulation of CD4-positive, alpha-beta T cell activation (18); positive regulation of CD4-positive, alpha-beta T cell activation (11); regulation of CD4-positive, alpha-beta T cell proliferation (6)
Aspect: biological process
Evidence codes: IEA electronic annotation

Genes annotated directly (1):
- AGER (advanced glycosylation end-product specific receptor): involved in, IEA

Further genes annotated to more specific terms (30):
CD69, IL23A, SOCS5, BOLA-DRA, RC3H1, TBX21, ANXA1, ASCL2, KCNK18, ARG2, LOXL3, SH3RF1, CD81, NCKAP1L, NLRP3, ZC3H12A, JAK3, BRD2, BCL6, RC3H2, NFKBIZ, CD274, SOCS1, LGALS9, IL27,
SMAD7, FOXP3, VSIR, EP300, TWSG1
